Organism: Homo sapiens
Source: Human Protein Atlas

Genes (382):
CCT8, ACSM1, SLC2A4, NPL, SPTB, CD36, CCDC116, MRAP2, TFR2, PDZD8, CRYGD, TRAK2, PLA2G6, CETP, PAQR9, ESYT1, APOL4, OOSP4A, SPTA1, GATA2, TRAPPC10, DDX3Y, HBD, RFESD, MAGI1,
PKLR, SPATC1L, LSS, CRYZL1, PIM1, GFI1B, ANKLE1, C19orf81, FAM117A, ATG14, CFAP161, ANK1, FAM178B, RAB6B, TAL1, STARD8, APOC4, ERMAP, PSMG1, DMTN, ACSL6, ENPP3, SLC34A1, NT5M, FGF17,
KIAA1586, MYLK4, NDUFV3, TTC7B, C12orf60, PFKL, HBA1, SLC39A3, SLC9C2, NBPF6, SMIM11, HBG2, AKAP4, ATP5PO, ITGA2B, NFE2, GART, GATA1, ANKRD27, SLFN14, MPL, STXBP5, GPR101, AC145212.1, SLC37A1,
OR4K1, SON, HBZ, DIP2A, AQP10, HBQ1, PDE4A, LXN, DUSP21, NARF, MAN2A2, GYPA, ATF7IP2, FCER1A, MORC3, NUTM2D, TAFA2, R3HDM4, ACHE, JAK2, SAMD5, HMBS, DHRS11, LY6G6F-LY6G6D, ITGA4,
UROD, FECH, MPIG6B, USP15, BRWD1, TANC1, SETD4, NUDT4, RIC1, PDE6G, ZFPM1, HBE1, EXOC1L, IFIT1B, UTY, GJA4, CTRC, FAXDC2, CMTM5, ENSG00000285382, TRHR, TSPO2, USP16, ICAM5, FBXO30,
ALAS2, PRSS21, PABIR3, FAM89A, YPEL4, STON2, OR10Z1, TCP11L2, CDK11A, AMHR2, TENT5D, DNAAF3, RHD, IRX1, CHAF1B, RLN3, H1-6, ANGPTL6, AKAP19, SPMIP3, SPATA31C1, ATP7B, GATD3, HSFX3, YPEL3,
MYL4, CLN8, TRIM40, CCDC27, PLVAP, RCL1, RHCE, KCTD15, KCNH2, HPSE2, TEKTL1, CCNDBP1, LCA5, ENSG00000284931, TMA7B, GDF2, SDE2, LY6G6F, PIGP, UBE2G2, MLLT3, SLC6A19, SOX6, HSFX4, NEO1,
ARG1, APOE, ZNF175, CNRIP1, NATD1, DONSON, NMU, TMC6, CATSPERD, HBA2, NUDT4B, SPIN4, OR4N5, GP6, RILP, CR1L, GLUD2, KCNQ5, GYPB, KLHDC8B, FUT1, KEL, OR2AP1, PIWIL3, RRP1,
ZNF451, GPR85, ADD2, STAT5A, CRPPA, HEMGN, HAUS6, KLF3, SLC30A1, FREM1, SPMAP2L, TMEM161B, ACSM3, APOC1, MTHFR, SCAND3, LTN1, TBPL1, CRYBB2, ADAMTS14, PUM3, RGS6, SELP, GAB3, TRIM58,
PCYT1B, SLC16A9, SP6, DNAJC6, SLC30A10, WDR4, CPEB4, PSKH2, KDM5D, MS4A2, GYPE, ACSBG1, AGPAT5, NHLRC4, HBM, MIS18A, GABPA, FRYL, SMIM1, SSU72L6, AMMECR1, KLF1, XK, SLC12A6, POM121L2,
SLC25A37, EPOR, PWP2, KCNK5, PF4, ZSCAN4, DYRK1A, ALAD, AVP, AGPAT3, PICALM, MINPP1, SLC36A1, ITLN1, TRIM10, UBAC1, SLC4A1, HBB, ZNRF4, BEX4, PRKCB, MCM3AP, ASIC4, MYOCOS, GABBR1,
TCEANC, TMCO6, HMBOX1, TET3, MAS1L, ATP5PF, MEX3B, GAB2, FCGR2A, GP1BA, CHST2, C12orf76, CPOX, LRRC7, KDM4C, EIF1AY, VPS26C, SGCZ, PPOX, SOFU1, CBFA2T3, TNS1, FLCN, CA1, F2RL3,
NCOA4, HBG1, CD200R1, LRTM1, TEX28, MS4A4A, ALOX12, SPATA9, REXO5, GP9, ZKSCAN3, BLVRB, ACKR1, PIGQ, TUBB1, CPA3, SCAF4, U2AF1, RWDD2B, LDB1, MPP1, PLCXD1, HAPLN4, NR5A1, TMEM140,
CFAP298, MACO1, RANBP6, SOD1, SIGLEC16, RRP1B, LEPR, ZFY, RSRP1, ST3GAL2, P2RY1, MRPL39, DUXB, SLC19A1, DGAT2L6, SLX9, ELOVL6, TREML1, SPANXN4, PTH2R, TEX15, PRR3, YOD1, UBXN8, NOL4L,
EPB42, DCAF15, GATA5, MYO16, REDIC1, MOB1B, CREBRF, HPS1, HPGD, BRD10, ODAD4, RHAG, ICAM4, SLC40A1, CLEC4M, AHSP, PCNT, MFSD2B, ART4, ABHD5, FXN, ESPN, NUTM2E, DHH, ZDHHC21,
TXNIP, SAMSN1, TUBAL3, SYNJ1, SLC11A1, GBGT1, SIGLEC11

Gene class: Cell line expression cluster 47: Leukemia - Hemostasis
